Organism: Mus musculus
Source: Rat Genome Database disease ontology annotations
Evidence codes: IAGP association of genotype and phenotype; ISO sequence orthology

Genes annotated directly (2):
- Dnm1 (dynamin 1): IAGP from MouseDO; ISO from OMIM; ISO from ClinVar PMID:15040446
- Mbd5 (methyl-CpG binding domain protein 5): ISO from ClinVar PMID:25741868

Disease: developmental and epileptic encephalopathy 31A
A developmental and epileptic encephalopathy characterized by onset in the first months or years of life of refractory seizures and global developmental delay from early infancy that has material basis in heterozygous mutation in the DNM1 gene on chromosome 9q34.
Identifier: DOID:0080437
Synonyms: DEE31; DEE31A; developmental and epileptic encephalopathy 31; developmental and epileptic encephalopathy 31A, autosomal dominant; early infantile epileptic encephalopathy 31; EIEE31
Parent terms: is a early infantile epileptic encephalopathy; is a autosomal dominant disease; is a developmental and epileptic encephalopathy
